GO term: BRCA1-B complex
Species: Bos taurus
Database: Gene Ontology annotations
Description: A protein complex that contains the BRCA1-BARD1 heterodimer, BACH1 and TopBP1, and binds to DNA during S phase at DNA damage sites.
Identifier: GO:0070532
Parent terms: is a nuclear protein-containing complex
Aspect: cellular component
Evidence codes: IBA biological aspect of ancestor; IEA electronic annotation

Genes annotated directly (4):
- TOPBP1 (DNA topoisomerase II binding protein 1): part of, IBA
- BRIP1 (BRCA1 interacting helicase 1): part of, IEA
- BRCA1 (BRCA1 DNA repair associated): part of, IEA; IBA
- BARD1 (BRCA1 associated RING domain 1): part of, IBA; IEA
